Organism: Rattus norvegicus
Source: miEAA, MNDR mature

microRNAs (17):
rno-miR-122-5p, rno-miR-144-3p, rno-miR-145-5p, rno-miR-146a-5p, rno-miR-146b-5p, rno-miR-152-3p, rno-miR-16-5p, rno-miR-194-5p, rno-miR-200a-3p, rno-miR-200b-3p, rno-miR-200c-3p, rno-miR-21-5p, rno-miR-27a-3p, rno-miR-29c-3p, rno-miR-31a-5p, rno-miR-33-5p, rno-miR-34a-5p

microRNA set: Non-alcoholic fatty liver disease
